Organism: Homo sapiens
Source: Probes & Drugs

Targets (4):
- MAL12: biochemical pActivity 6.16
- MAL32: biochemical pActivity 6.16
- MAL62: biochemical pActivity 6.16
- TNKS2 (tankyrase 2): biochemical pActivity 6.0

Compound: PD216768
